Organism: Homo sapiens
Source: ChEA3 tissue library, innate immunity
Content: genes co-expressed with the factor in samples of this tissue

Co-expressed genes (300):
ZNF827, SCN2A, RAB3C, TMTC4, LRATD1, CALB2, DZIP3, SCN3B, DCX, CHL1, MYT1L, SOX11, KIAA1549, CACNA2D1, PPFIA2, CACNA2D2, EBF2, PPP2R2B, TMEM178B, NDRG4, ROBO2, KLHL42, NOVA1, KIF3A, KIAA0408,
CTNND2, CD24, RUNX1T1, PNMA2, PAK3, ZNF532, NRXN1, RBFOX2, GRIA4, MAP2, ANK2, FLRT3, FNBP1L, MAP6, ZIC1, NEO1, ADCY1, KIF5C, NMNAT2, CXADR, CNPY1, PARD3B, MAPK10, DLG2, SCN3A,
NOL4, RBFOX1, GNG2, TMEFF1, DPYSL3, CNTN1, NREP, EBF3, ADGRB3, PLEKHG1, ASXL3, CSRNP3, RGMB, ELAVL2, MAGI1, GRIA3, RNF144A, NEUROD6, SLC17A6, KIF21A, RP3-403A15.5, MARK1, ARFGEF3, NFIA, SCD5,
ATCAY, CASK, GPM6B, ST8SIA2, TMEM35A, CTNNA2, CNTN4, BCL11B, MAGI3, NAP1L3, PNMA8A, ABI2, DCLK1, STOX2, IRX2, KIF5A, RFX4, ROBO1, PFN2, TCAF1, SEMA6A, DCLK2, CADPS, TUBB2B, PEG3,
SRCIN1, PGAP4, CACNG8, TUB, PAK5, SCHIP1, POU3F2, CELSR2, SNAP91, GRIA2, MN1, MTURN, KLHL1, DPP10, ZNF608, MYH10, KIAA1549L, MORN4, NPAS3, ADCYAP1R1, DACH1, NBEA, SERTAD4, POU3F4, ZNF536,
LSM11, MBOAT2, NUDT11, TRIM2, UNC5D, FRRS1L, LRRC7, THSD7A, SYT13, PKIA, FEZ1, SOBP, GRIN2B, POU4F1, SLC35F1, TTC3, ADGRL3, REEP1, AGAP1, CLVS2, DLG3, GPC2, NCAN, ST8SIA1, FAM171A1,
KLC1, GPM6A, ARHGAP21, PPP1R9A, KIF26B, CASTOR3P, B3GALNT1, PTPRD, CACHD1, WNK3, CNTNAP3B, RP11-382A20.3, RCN2, FAT3, AKAP6, AUTS2, VANGL2, RCOR2, SPTBN1, DOK6, PRR36, CDH2, GOLGA2P10, SOX9, PCDH10,
FHOD3, AMER2, GRIA1, MAP9, DDAH1, SYT1, GPR161, LMX1B, FGF11, NFIB, BNIP3, IL17RD, NRG3, CRMP1, DZIP1, NCAM2, ABAT, WNT3, ARK2C, RGS8, RFTN2, TMEM263, KIF3C, PEG10, POU3F3,
NAPB, NSG2, RAB6B, SORBS1, MYEF2, EN1, KCNQ2, MCF2L, ELAVL4, ZNF711, NTM, SIX2, ADGRL2, CSMD2, FIBIN, MYO16, NLGN4X, USP22, GNAZ, CPLX2, EFNB3, SEPTIN3, APBA2, ZNF521, JAM2,
TSPAN6, FZD3, PGAP1, PCDHGB7, PLPPR4, SOX4, TSPAN5, PCDHB2, PCDHB10, KLHDC8A, AKT3, DPYSL5, TFAP2B, PCDHGB6, NOVA2, MAP1B, EGLN1, TMEM47, CRB2, RUFY3, PTPN21, SYT11, KAZN, PHYHIPL, ZIC4,
HTATSF1, ZIC3, HSDL1, TMOD2, FAM171B, ARL10, TRIM9, LRRC4C, SRGAP3, ADCYAP1, FAXC, PDZRN3, MEGF10, SV2A, DIRAS3, TMEFF2, DLG5, RCN1, PDE3A, INA, MAPT, SOX1, SDK1, ADD2, RAB9B,
PAX3, WNT7A, FSTL5, CBX1, WASF3, NYAP1, SNCAIP, SPAST, NHLH2, SLAIN1, SMARCA1, PTPRN2, SCAMP1, ST6GAL2, GABRA2, PPP1R3C, NADK2, PLPPR1, PSD2, MPP2, ZIC2, ID4, PRICKLE2, SHC3, PAM

Transcription factor: EBF1 (EBF transcription factor 1)
